SNAPC2 (small nuclear RNA activating complex polypeptide 2)
Homo sapiens, ChEA3 tissue library, prostate

Content: genes co-expressed with the factor in samples of this tissue

Co-expressed genes (300):
MRPL38 FARSA CLPP DDX49 YIF1B GSS GPS1 CDK2AP2 COPE FAM174C FBXW9 BABAM1 SLC39A3 FLYWCH2 CDPF1 PRDX2 TRIM28 GET3 MLF2 FASTK ARF1 SMARCD2 MIF BCAP31 ZNF524
NAA38 ERAL1 METTL26 POLD2 AKT1S1 SDHAF1 SLC25A1 PSMC4 SLC25A11 COPZ1 COX6A1 CDK5 PSMD8 UBE2M DNAL4 ARF5 MRPL12 ECH1 RPS19BP1 HMBS AIP PSMD3 NHP2 FKBP8 YIF1A
MYDGF MEPCE MRPS34 SMARCB1 RPL8 ZNF511 UBL4A MRPL49 MCRS1 PYCR1 USP5 DGCR6L CCDC106 ADCK2 SCAND1 OXLD1 RAD23A UBL7 LAMTOR1 MKS1 GPR137 TSSK6 UBB SLC25A39 CIAO2B
C11orf98 LMAN2 MDH2 LAGE3 C19orf73 MRPL10 COX8A TRIR AHCY NR2F6 PPFIA3 KATNB1 ATP6V1F COASY CYC1 ECHS1 HNRNPL SCYL1 U2AF2 RPS5 THEM6 STUB1 MPG GAS2L1 POLR2E
GAMT SSNA1 COPS7A PRPF19 EIF3G DDX28 MID1IP1 PTGES2 RAB1B FAU BRME1 ACO2 PSENEN ABCF3 SCO2 C19orf53 MIF4GD ISOC2 ERGIC3 EEFSEC EIF4H MRPL4 COQ9 MLST8 SLC25A10
NR1H2 NLRX1 PARD6A PAGR1 VPS25 NUDT16L1 ZNF581 INTS5 UQCR11 SIRT6 RNF167 HINT2 TUT1 RPUSD1 CHMP2A TALDO1 ATP13A1 NDUFB11 ETV2 KLHDC3 DCTPP1 ICAM3 ACADS RTL8A DDA1
R3HCC1 ZNHIT2 TPI1 PTPA MPDU1 RNF208 TMEM179B ZNF837 MOSPD3 RFXANK TAF6L PEX16 SERF2 CUEDC2 TMEM161A HSD17B10 PSMB5 PPP2R1A DOLPP1 CHCHD2 RPS15 MRPS26 PIH1D1 NAXE PRELID1
GPAA1 TNPO2 GNB2 SNU13 JPT1 NDUFV1 KARS1 NMRAL1 HACL2 SGTA POR MRPL24 NT5C3B DNASE1L1 TST DDX41 SLC10A3 PES1 POP7 PIERCE1 SLC61A1 ACY1 SRSF9 TMEM147 ENDOG
REPIN1 TMEM187 TBCB DOLK RNF113A PRMT5 RAB5C NDUFB10 TMX2 RPP25L NDUFA8 SMIM29 GOT2 TMEM203 CCDC22 NIPSNAP1 ARPC1A GARIN5A BLVRB RPN1 SLC52A2 PEMT AP1M2 NAA10 EMD
TMED1 STRA13 ABHD8 CLDND2 ECSIT MBOAT7 ADRM1 MAGEF1 SLC25A5 CBX8 TXN2 ZNF408 AAR2 RPS2 PSMD13 THAP4 RPL18A RRP9 ECI1 TMUB1 HSD17B8 POLDIP3 SURF1 TSSC4 POLR2I
MVB12A AP2S1 GCAT TIMM44 MRPL54 AIFM1 NELFCD HAX1 PUF60 MICOS13 DCPS NDUFA13 DNPH1 STK32C CCAR2 F12 TSR3 AIMP2 VMO1 CD320 TRAP1 SLC33A2 ZNF653 PYM1 NDUFA7
EMC6 SIGMAR1 PDXP AC007325.4 SAC3D1 SWI5 TMEM205 KCTD5 BANF1 SENP3 SF3B5 COMMD7 BSG IDH3G CFL1 CCDC167 NDUFS3 MAP2K2 NUDT8 UQCC4 TUBB4B PEBP1 XRCC6 NAGA RAB35
